# PMC10363146-41598 2023 38681 MOESM1 ESM.pdf-440-HMX3 HMX3

Organism: Homo sapiens
Source: Enrichr library Rummagene transcription factors
Set type: gene sets mined from supplementary tables of open-access papers
Resource: https://rummagene.com/

Genes (20):
AKAP12, ARHGAP20, CCNH, CHFR, DONSON, FBXO28, FJX1, HTR2B, ITGA8, MMRN2, PCDHGB7, PHF20, PNP, POGZ, POLG2, S1PR4, SLC7A1, TIPARP, TUT7, WASF1

Study: PMC10363146
